Organism: Rattus norvegicus
Source: Gene Ontology annotations
Aspect: biological process
Further genes annotated only to more specific terms: 427
Evidence codes: IDA direct assay; ISO sequence orthology

Genes annotated directly (2):
- Ghrl (ghrelin and obestatin prepropeptide): acts upstream of or within, ISO
- Cartpt (CART prepropeptide): involved in, IDA PMID:12914986

GO term: negative regulation of locomotion
Any process that stops, prevents, or reduces the frequency, rate or extent of locomotion of a cell or organism.
Identifier: GO:0040013
Synonyms: down regulation of locomotion; down-regulation of locomotion; downregulation of locomotion
Parent terms: is a regulation of locomotion; is a negative regulation of biological process
Regulates: negatively regulates locomotion
Child terms with annotated genes: negative regulation of chemotaxis (51); negative regulation of locomotion involved in locomotory behavior (4); negative regulation of cell motility (410)
